Gene list: PMC10247733-41408 2023 863 MOESM2 ESM.pdf-139-ETV3L ETV3L
Species: Homo sapiens
Database: Enrichr library Rummagene transcription factors
Study: PMC10247733
Set type: gene sets mined from supplementary tables of open-access papers
Resource: https://rummagene.com/

Genes (39):
- EVI2B (ecotropic viral integration site 2B)
- ETV5 (ETS variant transcription factor 5)
- EXOC8 (exocyst complex component 8)
- EXD2 (exonuclease 3'-5' domain containing 2)
- EXOSC10 (exosome component 10)
- EXOC3L2 (exocyst complex component 3 like 2)
- EXOC6 (exocyst complex component 6)
- EXOC3 (exocyst complex component 3)
- EXOC1 (exocyst complex component 1)
- ETV6 (ETS variant transcription factor 6)
- EVA1A (eva-1 homolog A, regulator of programmed cell death)
- EXOSC2 (exosome component 2)
- EXOG (exo/endonuclease G)
- EVL (Enah/Vasp-like)
- EXOSC1 (exosome component 1)
- EXO5 (exonuclease 5)
- EVA1C (eva-1 homolog C)
- ETV4 (ETS variant transcription factor 4)
- EXOC7 (exocyst complex component 7)
- EXD1 (exonuclease 3'-5' domain containing 1)
- EVA1B (eva-1 homolog B)
- EXOC3L4 (exocyst complex component 3 like 4)
- EWSR1 (EWS RNA binding protein 1)
- EVPL (envoplakin)
- EVX2 (even-skipped homeobox 2)
- EVC2 (EvC ciliary complex subunit 2)
- EXOC6B (exocyst complex component 6B)
- EVC (EvC ciliary complex subunit 1)
- EXOSC4 (exosome component 4)
- EXOC2 (exocyst complex component 2)
- EXOC3L1 (exocyst complex component 3 like 1)
- EXOC5 (exocyst complex component 5)
- EXOSC3 (exosome component 3)
- EVX1 (even-skipped homeobox 1)
- EVI2A (ecotropic viral integration site 2A)
- EVI5L (ecotropic viral integration site 5 like)
- EXOC4 (exocyst complex component 4)
- EXO1 (exonuclease 1)
- EVI5 (ecotropic viral integration site 5)
